# gamma-aminobutyric acid transport

Organism: Gallus gallus
Source: Gene Ontology annotations
Aspect: biological process
Evidence codes: IBA biological aspect of ancestor; IEA electronic annotation

The directed movement of gamma-aminobutyric acid (GABA, 4-aminobutyrate), an amino acid which acts as a neurotransmitter in some organisms, into, out of or within a cell, or between cells, by means of some agent such as a transporter or pore.

Genes annotated directly (1):
- SLC32A1 (solute carrier family 32 member 1): involved in, IBA

Genes annotated directly: involved in, IEA (5):
SLC6A11, SLC6A12, SLC6A13, SLC6A6, SLC6A8

Further genes annotated to more specific terms (2):
- BEST1 (bestrophin 1)
- SLC6A1 (solute carrier family 6 member 1)

Identifier: GO:0015812
Synonyms: 4-aminobutanoate transport; 4-aminobutyrate transport; GABA transport
Parent terms: is a amino acid transport; is a carboxylic acid transport; is a nitrogen compound transport
Child terms with annotated genes: gamma-aminobutyric acid secretion (1); gamma-aminobutyric acid reuptake (1); gamma-aminobutyric acid import (2)
